# box H/ACA snoRNA binding

Organism: Macaca mulatta
Source: Gene Ontology annotations
Aspect: molecular function
Evidence codes: IBA biological aspect of ancestor; IEA electronic annotation

Binding to a box H/ACA small nucleolar RNA.

Genes annotated directly (4):
- DKC1 (dyskerin pseudouridine synthase 1): enables, IEA
- GAR1 (GAR1 ribonucleoprotein): enables, IBA; IEA
- NHP2 (NHP2 ribonucleoprotein): enables, IBA; IEA
- NOP10 (NOP10 ribonucleoprotein): enables, IEA

Identifier: GO:0034513
Parent terms: is a snoRNA binding
